Organism: Homo sapiens
Source: ChEA3 tissue library, osteoblast
Content: genes co-expressed with the factor in samples of this tissue

Co-expressed genes (300):
REXO1L6P, HHLA1, SLC15A1, RP11-407N17.2, FAM153CP, SPMAP2, SLC6A19, LPO, LL0XNC01-16G2.1, TMEM45A, RP11-368M16.10, IGLC4, OR11G2, RP5-1121H13.1, PRR30, UMOD, IGSF9, AC018717.2, KLK15, ZNF652P1, TMEM145, GPR6, OR7G3, GSX1, CSH1,
RP11-575N15.1, ANTXRL, PRAMEF6, RP11-1037D22.1, VN1R25P, ACTR3BP5, CEND1P1, CCNQP3, LL22NC03-123E1.5, OR5M8, RP11-1137G4.5, RP11-340I6.5, VENTXP2, RP11-348M3.2, RP13-395E19.4, RNASE9, PLA2G4D, PTCHD3, ADGRG3, GIPR, C2orf92, TRPV5, OR5BJ1P, NR1H4, OR6K6,
KRTAP21-4P, RESP18, PTK6, FAM187B, PNOC, MYH6, CT476828.21, CT476828.5, AQP12A, ELL2P4, TAAR2, OR6B3, NLRP9P1, BLK, OR52E2, GOLGA6L6, GABRP, UNC93A, CTD-2557P19.4, ELK1P1, TRPV3, CALB1, RP11-794P6.2, CCDC187, KRT8P2,
FAM25A, HLA-DPA2, OR52A1, RP11-274M17.1, ST13P14, YWHAQP9, DEFB132, CUBNP1, SYT5, NEU2, GFRA4, RP11-379P1.4, WFDC5, LOXHD1, ZNF831, RP11-162O12.1, AKR1D1P1, RP11-432M8.2, RP11-432M8.5, RP11-321E2.2, PRR21, IQANK1, USP17L24, USP17L25, USP17L26,
OR10W1, GH1, DUX4L18, CT476828.20, PRR23B, KIR2DP1, ALLC, SLC22A12, CTC-429C10.7, MUC3A, RP11-56P9.10, LACTBL1, RP11-223J15.2, OTOG, AC009299.4, ROCK1P1, MARK2P11, NOS2P1, RP11-451H23.2, TINCR, WDR87, NOBOX, POU5F1, AMHR2, AGTR2,
GAPDHP49, GLUD1P4, MARK2P12, RP11-25D10.2, TARS2P1, TRAV13-1, TUBB4BP3, CTD-2315A10.2, KIR3DL2, OR51V1, POU5F1P2, RP11-589M2.1, SLC17A3, CAPN12, AC156455.2, MAB21L3, KRT8P49, LPA, MUC16, USP17L11, RP11-342M1.7, SLC25A45, ADAM20P3, KRT8P19, LCE2C,
SPINK9, ANTXRLP1, KRT76, PPP1R10P1, RP11-62G11.1, OR2Z1, RP13-643D4.1, MRPS36P2, SCGB3A2, RP11-481L19.3, DUX4L17, OR10H2, PRR20A, PRR20B, PRR20D, PRR20E, SALL4P2, RP11-358N4.3, CDK5P1, KRTAP12-2, MSRB1P1, AL136097.1, EYA3, LRRK1, SGSM1,
CRYGB, RP11-688D15.2, RP11-589C21.1, ASCL4, SSX1, HTR3A, TSPYL2, PCSK5, KCNJ5, RP11-22N12.2, MAGEB1, PRR20C, GXYLT1P2, FSIP2, LRRTM4, AQP2, TBC1D8B, TAAR8, PGBP, EPHA10, KNCN, FTMT, RP11-204E4.4, AC079355.1, RP11-630H24.4,
CPLX2, VPREB1, AC079753.4, SIGLEC20P, RUFY4, AC006499.6, RP11-536C10.3, IGLV3-19, ZC3H11D, IQCF4P, TREML1, GYG2P1, GOLGA6L2, SLC4A5, C20orf173, FFAR3, DPY19L2P2, TCAM1P, MOBP, FBN3, ASGR2, SLC7A15P, CFAP97D1, CD209, LA16C-60G3.7,
SLC17A7, NLRP12, AC010287.1, KPNA5, SEC14L6, TSBP1, DCAF8L1, COL28A1, CTD-2200P10.1, CD300E, SRRM4, CD300LG, VCX3A, ASTN2, RP11-144G6.13, MC2R, REXO1L1P, AQP12B, DNAH9, PDE1B, PRND, ABC7-481722F1.1, ABC9-43961700F1.1, AC000111.4, AC004006.2,
AC005034.2, AC005255.6, AC005626.3, AC007136.1, AC007568.1, AC009965.1, AC010095.6, AC011233.2, AC011513.3, AC016561.1, AC018693.5, AC068831.12, AC073464.6, AC078899.4, AC078974.2, AC079776.6, AC087499.9, AC090955.5, AC092570.1, AC104306.4, AC104389.32, AC104698.2, AC104843.4, AC105443.2, AC113618.2,
AC114973.1, AC117947.1, AC134915.1, AC136352.1, AC136616.2, AF003529.2, AF146191.8, AFM, AGGF1P4, AL591704.7, AL591704.9, ANKRD26P2, AP000350.7, AP000358.5, AP000648.6, AP003385.2, APOBEC1, APOBEC3AP1, ARHGAP42P3, ARL2BPP1, ARL2BPP5, ATP8A2P1, ACNATP, BCAS2P3, BMI1P1

Transcription factor: DMRTB1 (DMRT like family B with proline rich C-terminal 1)
